PMC3077544__F2
Homo sapiens, Harmonizome dataset PFOCR Pathway Figure Associations 2024

Akt regulates numerous biological functions by phosphorylating distinct protein substrates (Pathway Figure Optical Character Recognition, )

Study: PMC3077544
Link: https://pfocr.wikipathways.org/figures/PMC3077544__F2.html
Set type: pathway
Association: protein-pathway associations extracted from figures in published literature
Measurement: association by literature curation

Genes (8):
- ACAP1 (ArfGAP with coiled-coil, ankyrin repeat and PH domains 1)
- BAD (BCL2 associated agonist of cell death)
- GSK3B (glycogen synthase kinase 3 beta)
- MDM2 (MDM2 proto-oncogene)
- MTOR (mechanistic target of rapamycin kinase)
- PAK1 (p21 (RAC1) activated kinase 1)
- SKP2 (S-phase kinase associated protein 2)
- TSC2 (TSC complex subunit 2)
